Organism: Homo sapiens
Source: ChEA3 tissue library, upper GI
Content: genes co-expressed with the factor in samples of this tissue

Co-expressed genes (300):
RP11-560I19.2, RP11-667F9.1, AC108059.1, NPFFR2, AC093107.7, IGHV3-73, RPL26P30, CTD-2014B16.2, PPP1R36, GALNT8, RP4-604A21.1, RFPL3S, MCF2, SLC12A1, FER1L5, RP11-44F14.1, SSX2, ONECUT1, ACTMAP, RP11-248J23.5, YWHAEP7, NRAP, KIAA0825, TFAP2B, RP11-234N17.1,
RP11-615I16.1, PACRG, C10orf53, PIGBOS1, THAP1, CCER2, OSR2, NUDT7, ZNF551, MYPN, CTD-2090I13.3, ALG14, MYPOP, CTB-50L17.10, ADORA2A, PPP1R2B, CCDC163, SLC30A9, GPR135, CUL2, FNDC1, TEKT3, TLNRD1, IMPG2, C2orf69,
RP11-159J3.1, AP000568.2, DENND2D, BTBD10P2, TPST1, RAB5A, NPTX1, PLCL1, KASH5, SLC35D2, CCDC9B, PLEKHA8, CNOT10, GRIK3, NUDT8, FTH1P8, CAMK2D, RPL21P119, AC008686.1, APLNR, HPCA, LORICRIN, THAP6, ADAMTSL1, BABAM2,
RP11-468E2.2, ID4, CTD-2192J16.20, CTPS2, QPCTL, LRMDA, TEDC2, ETFRF1, MRM2, HSD17B14, NMI, RP11-599B13.6, MANBAL, IYD, SLC5A1, RP11-7F17.1, RP11-566K19.8, BICRA, FUOM, ANKIB1, NPRL2, SPRYD4, SLC35G1, CFL2, SAMD13,
AC090154.1, SLC30A3, GRIA1, STOML2, ANKRD31, RP1-181J22.1, MTND6P4, SSX2B, HMGB3, TIPE3, OR8B1P, ZNF652, RP11-446P9.1, SOX6, LMO4, SHARPIN, PLCZ1, PUS3, PIK3C2A, MRC2, NECAP2, ZNF334, AC073055.2, SMIM45, SH3PXD2A,
TMA7, DNPH1, ANKRD44, SNRPD3, TRIM71, PLIN1, HMGB1P24, DCAF8L2, GPAA1, NOP56P3, FASTK, RP11-407P2.1, PCYOX1, SESN3, GLT8D1, EEF1AKMT3, MTCO1P2, RP11-43F13.1, SP4, FFAR1, SLC66A3, PIGH, SPRED2, TSLIG2, RHNO1,
MAGEH1, GOLGA7, LNPK, EPM2A, PSMG1, RP11-872D17.8, MN1, EPC1, OLA1P2, TEX2, FBF1, RPL12P1, MZT2B, TMEM266, IKBKG, AC022210.2, TXNDC2, IRAG1, EVI5L, EML1, MARCKSL1P2, BBS12, LINC00933, POLR1C, EIF3K,
FAM171A1, ZNF470, SLC7A9, DENND6A, MACROD2, PARP4P2, CYP21A2, UPF3B, HNRNPA1P40, TRAPPC6A, COL21A1, PRKACB, ZNF121, PDE7B, AC079248.1, PSMA7, GALC, MRPL28, BMP2K, PCCA, MOCS2, NOP10, RAP2A, CIBAR1P2, POU6F1,
ZNF706, POMT1, ZRANB3, PDP2, MCOLN3, UBE2R2, ST8SIA4, RP11-686D22.7, PRRT2, LMOD3, UBE2D1, VEGFB, IGHMBP2, PTPN4, AC092638.2, LTBP4, PLD3, NFIA, ALG5, CRTC1, ACSL4, PEG3, FOXP1, RP11-560B16.5, RP11-217O12.1,
SUPT6H, PCDHB12, LCOR, FDX1P1, ZBTB18, ZNG1C, ZBTB34, TBR1, NTRK2, C11orf71, RPS27P23, PLEKHG1, FAM114A2, PSMG4, OR5T3, PINLYP, NOTCH2, SHPRH, FARS2, ZNF2, MAP3K13, CLEC17A, BBS1, MS4A15, SIPA1L2,
GPR15LG, FAM186A, FMN2, ZNF320, OR2AL1P, RP11-12M9.3, SPATS2L, RNF122, ZNF322, CCT6B, DUSP18, CWC25, NUDCD3, TCF21, AMOT, AC016708.2, C16orf95, NANOGNBP3, NCOA1, PCDH18, INVS, CDKN1B, PLCXD3, RYR2, GABRG3,
NFIB, ROGDI, RBM43, NBR2, SDK1, CORIN, PRAP1, IFT52, HNRNPA3P9, SELENOM, REV3L, FEM1C, ZNF19, EEA1, RP1-130L23.1, RPS3AP12, TRIQK, NCKIPSD, ZNF204P, TRAPPC8, CCDC80, HDAC9, CDH11, CFAP418, ABHD14A-ACY1

Transcription factor: ZFX (zinc finger protein X-linked)
